# Rolandic epilepsy-paroxysmal exercise-induced dystonia-writer's cramp syndrome

Organism: Xenopus laevis
Source: Alliance of Genome Resources disease annotations
Evidence codes: IEA electronic annotation

An infancy electroclinical syndrome characterized by onset of focal seizures in infancy and exercise-induced dystonia in childhood that has material basis in homozygous or compound heterozygous mutation in the TBC1D24 gene on chromosome 16p13.3.

Associated genes (3):
- tbc1d24.2.L (TBC1 domain family, member 24, gene 2 L homeolog): implicated via orthology, IEA based on TBC1D24 (Hsa)
- tbc1d24.2.S (TBC1 domain family, member 24, gene 2 S homeolog): implicated via orthology, IEA based on TBC1D24 (Hsa)
- tbc1d24.L (TBC1 domain family member 24 L homeolog): implicated via orthology, IEA based on TBC1D24 (Hsa)

Identifier: DOID:0111645
Synonyms: EPRPDC; RE-PED-WC; Rolandic epilepsy, with paroxysmal exercise-induced dystonia and writer's cramp; Rolandic-type focal motor epilepsy and exercise-induced dystonia
Parent terms: is a infancy electroclinical syndrome; is a autosomal recessive disease; is a benign epilepsy with centrotemporal spikes; is a dystonia
